Organism: Homo sapiens
Source: Harmonizome dataset Pathway Commons Protein-Protein Interactions
Set type: interacting protein
Association: protein-protein associations from low-throughput or high-throughput protein-protein interaction data
Measurement: association by data aggregation

Genes (13):
TAF1, SRSF9, ELAVL1, BMI1, QARS, SRSF7, TERF2, NRF1, HNF4A, SUMO1, MYC, UBC, NEDD8

Gene set: DUSP11
dual specificity phosphatase 11 (RNA/RNP complex 1-interacting). The protein encoded by this gene is a member of the dual specificity protein phosphatase subfamily. These phosphatases inactivate their target kinases by dephosphorylating both the phosphoserine/threonine and phosphotyrosine residues. They negatively regulate members of the mitogen-activated protein (MAP) kinase superfamily (MAPK/ERK, SAPK/JNK, p38), which is associated with cellular proliferation and differentiation. Different members of the family of dual specificity phosphatases show distinct substrate specificities for various MAP kinases, different tissue distribution and subcellular localization, and different modes of inducibility of their expression by extracellular stimuli. This gene product is localized to the nucleus and binds directly to RNA and splicing factors, and thus it is suggested to participate in nuclear mRNA metabolism. [provided by RefSeq, Sep 2008] (NCBI Entrez Gene Database, 8446)
Link: http://www.ncbi.nlm.nih.gov/gene/8446
